Relations of Homo sapiens ADGRG1 in MSigDB transcription factor motif sets, through Pathway Commons

ADGRG1 has its expression controlled by ATF4; BACH1; BACH2; JUN; MAZ; SPI1.